Organism: Homo sapiens
Source: Harmonizome dataset ENCODE Transcription Factor Binding Site Profiles (part 2 of 2)
Set type: transcription factor binding site profile
Association: gene-transcription factor binding site profile associations by binding of transcription factor near transcription start site of gene in cell line
Measurement: transcription factor DNA-binding by ChIP-seq

Genes, continued:
RNF214, AGPAT1, GINS2, TMEM192, DDX21, PSMD5, ZNF324, ZNF20, H2BC9, TOPORS, TTC14, ZBTB17, LOC100288748, ZNF429, ELAVL1, MFSD11, SWSAP1, AP1G1, FAM86EP, SPIN4, CHMP1B, CES2, ERCC3, RBM3, FHOD1,
ZNF85, PDCD10, TMEM253, BLOC1S5-TXNDC5, DRG2, MIR4434, DDIAS, KIF15, PRMT6, FNBP4, POLI, ZNF419, MTFR1L, C9orf85, PSMD13, PSMD14, TMEM208, MTHFR, CCDC6, SLC61A1, ZNF610, RRAGC, C22orf23, RBM34, PUM3,
CEP83, DPY19L2P4, TAF9, RTN4, ZNF493, ZNF322, FRRS1, ODF2, TMEM116, LOC100128398, SHLD1, MUS81, SMARCD1, SLC7A6OS, CLBA1, FLVCR1-DT, KIAA1143, LOC643770, NKAP, MEIG1, ELP3, TTC41P, DNAJB9, GALE, DSTYK,
ZNF718, UQCC4, FAF2, BORCS7-ASMT, MAF1, TIGD6, ZNF35, TMEM33, FTH1, CHPF2, THBD, MAEA, LEKR1, UNK, EEF1D, PPP1R21, KBTBD2, PIP4K2B, PTGR2, TRIP11, CIRSR, SLC25A5-AS1, FSIP1, GIPC1, PLSCR3,
ZCWPW1, TASP1, SREK1IP1, PYCARD, GGA1, ENO1-AS1, PHB2, EXOC2, SNHG6, RPS5, IGHMBP2, PPP1R12A, HNRNPD, NUDT21, LYSMD4, ZNF860, USP42, EMC9, TFAP2C, TRPC4AP, ILRUN, BACE2, FBXO46, UBAC2, TMEM191A,
SCAF1, MYO19, THAP1, PPP4C, MYL12B, PLEKHA3, RAB1B, ALKBH8, ZNF391, PCNX3, ATIC, SYNRG, IQGAP3, SERPINA5, ZMAT3, PSME4, TUBGCP3, TM7SF3, PAPSS1, ZNF335, SENP7, INTS14, DCAF16, C22orf46P, XRCC4,
SNORD18A, METTL25B, HSPE1, SLC10A3, PRR14L, NEK11, IQCK, MIR611, ZNF557, CCT5, SYNCRIP, BAZ1A, JUN, ARPC5, CELSR3, SRCAP, ANAPC5, ASPSCR1, TRAPPC14, TOR1AIP2, MIR4519, TATDN1, RPL24, ZNF24, ZNF561,
IFT56, EIF4B, ACOT8, POLE, BUB3, RPL11, HARS2, ZNF267, ERI1, PPP1R12B, MRPL3, MAGOH, CCDC102B, ANKRD16, MST1, STRADA, LUC7L, CASP8, SCYL2, FIP1L1, ACAP2, PSMB5, ISCU, NARS1, MIR3652,
HEATR5B, COQ6, ENDOV, SIPA1L3, WBP2, DDX11, TTC13, S100A13, ABHD14B, PGBD4, NFE2L2, SPIDR, HNRNPUL2, ZNF230, TMX2, MRPL1, TRIM52, DUT, PGAP3, DUSP23, AURKAIP1, ATP6V0A2, CCDC122, NTHL1, INHA,
NOL12, B3GNT2, MCM10, THAP5, ZNF684, NOP9, STARD10, PRKAB1, RAD51AP1, DMAC2, ACTR1B, BTBD1, RNF115, SSR4, RAB5A, SLC25A3, STX4, BTAF1, TYW1B, SSR1, PSMB10, EEF2K, SMARCC1, TXN2, RETREG2,
GOSR1, ZNF43, PPIG, RPS23, KAT7, MRPS14, ZNF789, MSH2, TTC33, AP3S2, MIER1, ZNF768, NMNAT1, ABCA11P, INTS2, RABGAP1, DNAI4, GGCT, SENP3, HSPA2, SNORA71E, NUP155, ZBTB20, DCLRE1B, ASXL1,
ILF3, RIGI, TMEM234, ARMC5, PARK7, UBE2Q1, CARS2, PURB, BPNT2, SLC16A13, AKAP11, CNDP2, KGD4, SETD3, ACTN3, ARF4, VPS26A, NME1, USF3, LYSET, UBR4, CUTC, IRF7, PTPN11, ZZZ3,
H2BC21, SLC2A8, TSPAN31, FOXA1, MRPL53, CACNA1S, UBXN2B, UTP3, NDC1, IMPA1, GATAD2A, ETFRF1, NR2C1, TIPARP-AS1, PHTF1, GTF2E1, SKA1, CSRNP2, NDRG1, NDUFS5, RTL8A, ARL14EP, SNIP1, RGS5, ZNF528,
MOSMO, NDOR1, SPHK2, TPT1, ZNF3, TRAF7, HMGXB3, AP2B1, ZNF682, SMARCC2, XKR6, SVIP, DCAF17, TSSK6, AP3M1, ACAT2, MIR3651, PLRG1, NCEH1, VPS45, H2BC17, TMBIM6, GPR155, METTL2B, RPLP0,
ACTR2, IMP3, RBSN, NOP14-AS1, CLP1, CCDC57, ZCCHC17, MAGED1, INTS4, UBA6, RPL17, STRA13, MTX1, SNHG11, NAA50, NDUFB5, MFAP3, PPP2R5A, ZNF484, POLL, GSTZ1, CENPO, STX6, MIR4738, ZBTB7B,
SNORA14B, ZNF169, ZNF22, SDR39U1, MTX3, SRSF2, PPIC, TTC1, EMC7, PRPF19, CHEK2, IKBKB, IRF3, DPP9, TTC23L, TIGD4, NSMCE1, COG8, ANAPC15, TOP1, ZNF778, DET1, CGGBP1, IARS1, RFC2,
NUB1, MAZ, PAFAH1B2, CENPC, DHX36, TRMO, FCSK, UBL7, MUTYH, TMEM121, ZUP1, IPO8, ARHGAP10, HMGCL, C9orf50, RFESD, ALG3, FBXO36, TDP1, OPA3, THAP11, RNF20, COQ9, COG3, XRCC5,
ZNF384, HNRNPL, PRSS27, CCDC51, CNST, DMAP1, TDP2, MCPH1, EEF1AKMT3, CYLD, ZBBX, FBXW9, ZNF133, ZNF600, SHARPIN, PRPF18, PHF14, DNAJA3, WDR5B, SLC38A9, ZNF431, FAM86HP, CYRIB, MRPL24, TMEM38A,
MLX, UTP20, CLEC16A, DNTTIP2, SLC37A3, EIF5B, EOLA2, GPATCH4, PTAR1, TMEM87A, ZNF284, TBP, IDH3G, VKORC1, RECQL5, PMPCB, POLR2A, PLPP6, WDR45B, TWF1, ASNS, UBC, GNPNAT1, UTP18, THADA,
TMEM50A, TNKS, ZNF512, COX16, CENPQ, BFAR, AIRIM, RPL32P3, TACO1, COX15, SNRNP40, SPOUT1, COPA, RPGR, RBMX2, DYNLRB2, MIR4453HG, EIF2AK4, XKR8, EIF1, CAPN10, TBC1D10B, NUP153, EIF4A1, PEF1,
ZNF669, L3HYPDH, PODNL1, GNG3, NUDT5, MFSD8, TPK1, UTP25, LOC441666, C1D, PHF13, ZNF441, TMEM105, CDK13, MED22, XKR7, DHTKD1, YTHDF3, XPO5, HMOX2, TMEM184A, LAMP1, ASL, BRCA1, DDX42,
YARS1, NFATC2IP, GNL3L, DZANK1, APOM, LARP7, WWOX, MRPS21, ZBTB11, EMG1, POM121, GIT2, TRIP10, EXTL2, FAM177A1, ZBED5, SLC38A10, TMEM160, SIRT6, ABCD1, ZGPAT, NDC80, CLPP, TEPSIN, RPF1,
SNORD60, GMEB2, ZNF430, CDR2, FAF1, GUSBP1, TACC3, MIPEP, RAPGEF6, IMP4, SRP14, AURKA, NDUFAF1, ING3, GRK6, SECISBP2, LEPR, CLHC1, SLC25A11, POFUT2, PNPLA2, PWP2, CEP63, SOCS7, EHMT1,
MPV17, NKAPD1, KMT2D, RIMOC1, CENATAC, SNAP23, LETMD1, KIAA0753, TNFSF9, MAFG, NHLRC3, ZKSCAN3, KLHL17, ATP6V1H, BAG3, ZNF646, MIR3193, FBXO27, ZNF225, FAM161B, RPL36AL, NOA1, MAK16, LOC728739, WDR26,
EXOC1, HSPA14, CIAO1, NDUFAF3, RAB4B-EGLN2, ZNF189, UQCC1, RPL35, PRKCE, PIGS, SPRYD3, GARS1, TRAF1, ARF6, CDK5RAP1, PATZ1, TRAPPC1, MIR320A, BCAP31, RHOT2, POLR2K, CCDC71, CPD, NUP88, DDOST,
PRKAR1B, MRPL20, STX16-NPEPL1, DIAPH1, RPS10, TAF1C, JRKL, KLC2, ZBED8L, CSNK1A1, EEF1B2, ZNF197, TSLIG1, ELAC1, MIR3143, CAGE1, ERCC6, PRPF3, PAK2, COA1, ST3GAL1, GLB1L, NDE1, MRPL49, TAX1BP1,
JPX, H2AX, ASB16-AS1, RSF1, SPCS3, ZNF620, CCDC82, CEP97, SOX12, MCEE, SLC25A24, ABHD17B, PTTG1IP, APRT, WASL, SNX29, LIG4, YDJC, SF3B5, ZNF256, EXTL3, ING1, MRPS23, IST1, NCK1,
SEC31A, HSPBAP1, MYNN, TRAPPC8, CST6, ZNF443, PCED1A, TMEM126A, COPS7A, PMS1, ZSCAN30, ZMYND12, JPH3, PPAN, CHP1, RHBDF1, GFM2, PFN1, URB1, RC3H2, PHF12, ANAPC4, RAD21-AS1, LOC440600, RNF113A,
TUBA1C, RBBP5, BBIP1, TRNT1, ZNF274, ZNF252P-AS1, SLC25A16, PCIF1, NME7, RNF185, CHMP2A, HEXIM2, ZBTB35, ADGRE5, MIR132, THAP7, RBM19, GATB, NSUN3, ZNF697, PMS2, KIF27, RAB18, MIR4520-2, SLC33A1,
BORCS8-MEF2B, ARPC4, SEPTIN7P2, ADCY6, TIGD5, LOC100507250, TIMM10, C5orf22, MIR4754, SLC25A6, EMB, NAA15, CROT, SNUPN, SNAPC5, PSRC1, PSENEN, GPR180, ATP6V1D, STX18, SLC25A21, SRP72, NAPG, ALG5, ZNF544,
CPSF2, CIAPIN1, FKBP14, MIR2861, CTNS, LRIF1, ZNF585A, WRAP73, SLC16A6, AKAP8, ESPL1, MIR3656, C8orf33, NOL10, RNF5P1, POGK, NUP35, TTC31, OPA1, NCKAP5L, TMED2, LRRFIP2, LIPT1, FBXW11, APEH,
UBE2M, MOCS1, CYBA, RDH13, EIF3M, PEX7, ZNF480, P4HB, EXD1, NSUN6, SUGT1P3, CHDH, DBI, MIR4734, IRX3, WDR37, CFAP53, ATP7B, RXYLT1, LOC100289230, DMTF1, MBTPS1, DXO, NELFB, EARS2,
COPS3, RNFT2, NEK4, NELFCD, COMMD4, FPGS, TRAPPC12, USP4, SHISA5, CSTF1, ERLIN2, CLASP1, CCDC93, HERPUD2, INTS7, TTLL1, RRS1, ZNF81, SEZ6L2, SNORD68, KMT5C, RNF25, SAR1A, PDCD7, BCL2L1,
EHD3, TTC9C, CMAS, TMEM87B, DPP8, MYBL1, MORN2, ECE2, DCAF6, MED1, LOC646626, MIF4GD, FUCA2, CEP192, ATPAF2, SNORD74, SUPT4H1, DLG2, CIDECP1, FAM120A, RNPEP, CNN2, TVP23B, MED4, NAA20,
FBXO33, WAC, NAT14, ZCRB1, DRC7, FLJ37035, LYPLA2, CTF1, HOXC4, IQUB, DPM1, LDHA, BORCS6, ZNF432, CHKB-CPT1B, SAMD10, SNORD75, IL11RA, S100A11, WBP11, MRPL12, HDDC2, BCL2L12, CC2D1B, CYREN,
PTDSS2, RIOK2, ZNF222, LOC554206, ZNF250, ATG13, TP53TG1, PLXNB1, UACA, SLC35E3, APH1A, MAX, ZNF587, DPAGT1, TYW2, SMAP2, HDLBP, MTX2, SMC4, LYRM7, RLIG1, TBCB, LDAH, FLAD1, MIDEAS,
FIZ1, MRPL27, PTPN23, CSKMT, PIN4, CDC45, UBFD1, SELENOH, PSMB7, BCAS2, WDR41, NPL, TNPO2, CATSPERD, ACSF3, ENO1, ANKRD13C, PIERCE1, SUPT5H, DBR1, PIH1D1, MRM2, GANAB, GLT8D1, COQ3,
JRK, RING1, NFAT5, ZMYM5, LINC00467, LOC100134368, ANKRD24, MRPL13, SDHB, THAP4, TEN1-CDK3, BBS10, ZNF726, CPTP, VPS41, RPS2, NECAP2, SYF2, SPAST, DMAC1, MRRF, RBIS, MCTS2, SLC35A3, VPS53,
C8orf44, KIAA1328, ELMO2, GNL2, MRPL50, GAN, SCAND2P, STAU1, GUCD1, GALK2, TBCE, ATR, GTF3C1, PPM1B, NDUFS1, TERF2IP, TACSTD2, KLF10, PLEKHB2, FKBP1A-SDCBP2, DGCR8, SF3B2, BLM, PDPK1, CAMKMT,
PRR11, C6orf120, ZNF497, IDH3B, SH2D4B, IPPK, UTP6, SERINC3, AP5M1, RIDA, ERP29, INO80C, BLOC1S1-RDH5, RPL18A, GGT7, RBBP4, EXOSC8, ARHGAP19, OSGIN2, SLC25A46, PASK, ULBP2, ZNF260, PAF1, GALNT4,
GPR137, DPM2, PNKD, ARV1, FMO4, ELMO1, CWC25, RBM25, INKA2, TUSC1, UBE2V2, ITGB3BP, RNASEK-C17orf49, LNPEP, GTF2H1, QRFP, FBXL17, OSMR, CEP95, PIK3C3, CSGALNACT2, HNRNPA3, POLQ, MRPS34, PLAA,
UBP1, UBQLN1, RPS27A, RNASEH1, WDFY3-AS2, SF3B4, ZFAND4, FASTKD3, MTMR12, POLG2, MCRIP1, THAP7-AS1, EIF2S1, FAM89A, MCAT, ANKMY2, CNOT12, GBA2, SNORD2, SCLT1, RAD1, MACF1, RABGEF1, MEGF8, ZNF84,
RBAK, TMEM216, VCPIP1, BROX, LOC389247, GSPT1, OBSL1, MARK2, CCNI, PNKP, NME3, LOC81691, SMARCE1, HAT1, TRIM35, SUPT16H, WDCP, ACVR1, CCDC59, CD164, DENND6B, ATP5PF, BMS1P4, GFM1, SHKBP1,
YIPF5, DUSP28, RBCK1, MIR200C, SLC49A4, APLP2, STEEP1, EIF3G, KNTC1, NME1-NME2, NDUFA12, PDSS2, SMG7-AS1, TUT1, DNAJC9-AS1, LRRC41, BBS4, C1orf122, ZNF764, MIR1538, ERCC6L2-AS1, GLI4, THAP6, ZBTB4, ZNHIT1,
INO80D, RPL23, PRORSD1P, PCTP, PGAP2, MCM6, LETM1, UBA52, TRMT10C, ZNF141, ZNF354B, CHMP3, TOR1B, SETDB2, KIAA0586, METTL9, SIRT3, UBE4A, TENT2, NOSIP, SEL1L, ZKSCAN2, TM9SF4, TFIP11, TCEANC,
ZNF436-AS1, CLPTM1L, RSRP1, AP2A1, ASH1L, DARS1, UFM1, GSTCD, GSE1, FKBP3, KDM5A, HSPD1, ZNF574, CCDC150, CENPN, TM9SF2, DNAJB1, MTG1, LINC00652, CFAP410, LIN54, PRRG2, AHCTF1, FBXW8, TXN,
PRPF8, TMEM67, MED23, YES1, METAP2, USP34, ACOX3, GNPDA2, TARS1, NOL11, NFYA, FCF1, DCLRE1A, FDPS, GTPBP8, SOWAHC, RGS19, DHX40, ZNF138, MLF2, EVI5L, CDCA5, NIPBL, ZNF562, DDX27,
ADAT1, TNFAIP1, ACP6, FAM114A2, MYO5C, CREBRF, PIKFYVE, PTRH2, SRPRA, GSTM4, C19orf25, YWHAZ, SRRT, JAK2, HNRNPUL2-BSCL2, COX20, PARP11, PNPLA6, CD2BP2, EFEMP2, BAG4, ANAPC2, NAA38, PPP6C, ATF4,
CHERP, ZNF70, HLCS, UNC45A, SSRP1, API5, KIF2C, C1orf174, IL10RB, HDAC1, AGBL2, CALHM2, LOC148413, TMTC3, CLASRP, PPP1CB, POLR3D, YJU2, DEPDC5, ZSCAN25, ZNF584, TMEM11, USP1, RNPS1, USP32,
AIDA, PTGES3, NCDN, PIGH, RNASEL, PIM3, LRRC61, OXLD1, TOPBP1, TARBP2, POLR1D, SIKE1, TRIM25, NUDCD3, TRAPPC9, KIAA1586, ERG28, HCCS, SLC4A1AP, NEK7, OPRL1, CCDC85B, TASOR2, GTF3C4, MIA2,
THG1L, RIC8B, PTK2B, SEC24A, RNF44, TMED7-TICAM2, PNISR, ANKS1A, ACBD5, CHTOP, TBC1D12, RIBC1, LOC100288842, LINC00339, NVL, FOXK2, STX12, SEC14L1, WDR75, MAPK7, SNORD61, HSPE1-MOB4, ITGB2, PRKAR1A, UBAC2-AS1,
UBL3, FBXL14, ATP13A1, PRKD2, MORF4L2, MSANTD2, ARAF, ANXA4, ALAD, ZDHHC12, ME2, TPI1P2, SLC25A17, ATP5MG, AMPD2, WDR36, C19orf12, PRXL2B, VPS39, ZBTB26, IVNS1ABP, ABHD18, ZNF12, KYAT3, CA5BP1,
PHF23, ZC3H10, TMEM185B, FEM1A, SMS, MXD1, MIMS1, MRPL46, SNHG20, URB2, SRSF5, KHDC4, STRAP, VIPAS39, MYO15B, NLK, RPS6, VPS33B, MGST2, SNRPG, TCP11L1, CCDC191, TWNK, RUVBL2, UCHL5,
FOXA3, ZNF333, POLD4, MOSPD3, SLC35B3, TRMT6, SIRT1, ITGA5, KIF3B, LRCH3, MRPS18A, CDC6, NAMPT, POLR3A, ALG11, PRIM2, MIR3199-1, SEC13, WWP2, WDPCP, RPL41, SNORA24, RBM10, FIG4, EFNA1,
TXLNG, ERCC5, DORIP1, CHCHD4, BICD2, TEX22, MARS2, DAD1, ELMOD2, CILK1, UTP11, UBXN8, ROMO1, PRUNE1, RFX1, IDUA, TRA2B, C17orf100, ZNF205, ZFPL1, ZNF766, PROSER1, ZNF619, ZNF396, RNF31,
PDCD11, COG1, LOC100130950, YY1AP1, ZNF791, SDAD1, LIN7C, SERPINB1, ARL5B, C10orf88, CARS1, TOMM22, STMN3, TADA3, CFAP57, SLC30A6, ZNF830, TIMELESS, ZNF32, CYB561D2, SDF4, SEC23IP, CHMP1A, LOC100272217, DERL1,
ZNF823, PTBP1, ENSA, MRPL54, ABCB8, TEX10, MED19, TRIP4, ZNRD2, USP20, U2AF1L4, LCORL, RAB2B, EHBP1L1, SNHG15, LOC100287015, INTS6L, RP9, MIR4733, ZNF2, SPATA17, LOC143666, SLC9B1, PPP1R27, ORC4,
METTL14, ECSIT, TRIM23, ZFP91, COX5B, ZC3H18, FBXL19-AS1, OTULIN, FBXO38, TMEM230, TMEM258, MIRLET7I, IQCB1, MDH2, ARID3B, RMC1, POLR1C, STK16, YIPF3, LOC642236, ZNF442, YIPF4, ELK4, LSG1, CPEB3,
ACTR3C, PIK3R4, NIPAL3, EP300, FAM78A, ACTR1A, ZNF17, RPL3, TMEM53, NR2F6, POP7, ARFGEF1, TMEM102, IFT81, VASP, ZNF785, DERL2, RSL1D1, DOCK4, NECAP1, TBC1D15, EEF1AKMT2, ASB8, NIPSNAP1, CCT6B,
AP1B1, USP15, STAMBPL1, CWC27, C16orf46, SRSF1, MFAP1, SERPINI1, PMF1, POGLUT2, PPP2R5E, ORC2, LOH12CR2, ZNF623, TXLNA, MBD5, RUSF1, MRPS31, PPP2R1A, PSMC2, MTERF1, CASKIN2, ZNF569, PSMC4, MIR1539,
DDX50, MAPK1IP1L, GPD2, ZNF688, AXIN1, UHMK1, MED29, CHMP5, ZNF814, PRPF40A, TRAPPC13, UBE2D1, DCAF10, TRPT1, SENP5, PMS2P3, AKAP9, PDSS1, MLH1, MEF2A, RPAIN, RNLS, ZHX1-C8orf76, YY1, CYP46A1,
SCRN2, SELENOK, DDX39A, SUPT6H, FIBP, ESCO2, ENY2, MTRR, CCNK, POU2F1, HPD, EIF1B, RBMS1, SFSWAP, PCBP2, TXNDC5, ADSS2, ZC3H7A, SNX30, ATMIN, KLHL15, TAF5, NAIF1, GEMIN6, PIGU,
ZNF701, YBEY, CUL7, AMN1, TPRKB, CST3, THSD1P1, MANBAL, POLR3E, PSCA, COPS2, RAB11B, BLOC1S5, YME1L1, PIH1D2, ACAA1, KIN, CCNB1IP1, WDR11, STARD3, GSK3A, RBBP9, ARMC1, ITFG1, ZNF749,
TIMM10B, SPATA2L, CNPY3, RPRD2, BCL7B, FUCA1, ELOA, TOM1, RCC1, FAM3A, FAM156A, DCTN4, MTM1, USP5, KIF5B, CEP76, CEP152, ZNF165, ZNF691, SMAD2, RIC8A, GPBP1L1, TCF12, UBALD1, C6orf62,
MADD, ALG13, THAP10, SEC24C, ADAM17, PHTF2, DYNC2LI1, OPHN1, CRBN, RBM48, HARBI1, RPS26, HIKESHI, APC, RAP2A, EZR, TOR2A, ESYT1, DPH6, SAPCD2, C9orf78, RPL32, FAM168A, BMP2K, LNX2,
DMAC2L, MRPL51, PPIH, ARPC1B, PAPOLA, LOC100270804, CHTF8, LZTS2, FAM32A, PLEKHJ1, AXDND1, GAPDH, FBXO48, RPL26, CFAP298, RNF41, PSMC1, SYT11, LYRM1, NGDN, POMP, EXT1, C19orf53, LMNB1, RABEPK,
MLEC, TMEM154, USP3, TDRD3, STX16, GARRE1, LPAR2, ZFP36L1, ZNF140, NUTF2, GNA14, JKAMP, PSMG3, DCAKD, RAB3GAP2, EIF3A, PLXNB2, NTAN1, ZG16B, FAAP100, PHOSPHO2, TIPIN, CCDC174, SAAL1, NEK8,
NBN, VPS16, POLR1A, E2F8, PIGM, ADM, TMTC2, H4C3, PSPH, RPF2, ZNF616, MFF, COX10, SNX14, SPTLC1, EIF6, ATF6, SLC20A2, NUDC, ARHGEF1, DNAJC24, RNF151, NME6, RFC5, FAM234A,
TLNRD1, BLOC1S3, PDRG1, CMC2, ESYT3, POLA1, ADO, NR4A2, MGME1, NUDT6, DNAJC19, LOC100289561, ACO2, MRPS27, SCNM1, KCTD16, DHRS12, UBL5, SPICE1, SCAND1, SART1, PIGC, POLR3B, AVL9, LENG8,
ZSCAN9, IFT46, IER5, KLC1, RRN3, MAP2K1, TMED8, ANKRD13C-DT, PPHLN1, MCF2L2, NPRL2, INSIG2, MAP10, PEX26, TBCEL, AP1S1, NMI, MSANTD4, RPL34, ZCCHC4, DDB2, KIF23, BUD31, TOR1A, TMEM60,
TIMMDC1, CENPK, TGS1, KLC4, DNAH3, TRIM56, WWTR1-AS1, DCPH1, CTTNBP2NL, SMARCD2, DPCD, TOM1L2, ZNF397, MON2, DNAAF8, USP36, BTF3L4, RETREG3, GLE1, CWC15, RNASEK, EIF2A, PMPCA, MMS22L, VTI1A,
HSPB6, SMYD5, COQ8A, CCDC85A, IFI27L1, KRCC1, XPO1, RNASEH2C, PIK3R1, CNOT8, MRPL18, FTSJ3, PSMD9, CDK10, OFD1, ABHD17A, ERP44, TIMP1, ARMC10, KYAT1, TRMT5, HECTD1, EAPP, RCE1, SEPTIN7,
MAIP1, MROH8, NIPA2, DBT, PGM3, BBS9, C6orf52, CHRAC1, HADHA, SNX16, MIS18BP1, EIF4EBP3, RPS3A, SWT1, ABRAXAS2, SPIN3, ZBTB6, FBXW4, SMC5, RPS27L, TOMM40, JMJD6, ADGRG1, POMT2, TMPPE,
RAB24, FAM120AOS, GEMIN7, CFAP36, CZIB, SLIRP, MRPS16, HCFC1R1, TAF5L, BET1L, LRRC56, TCEA1, SMPDL3A, TMEM186, RPP14, GAS5, HMG20B, ALG14, ERVK13-1, PBX2, FBXL6, METTL23, PRELID3B, METTL1, C17orf75,
EIF4EBP2, ZNF112, PRPF4, FUT4, MESD, ZNF563, KRT18, CTR9, RPL21P28, GEN1, GDAP1, DUSP6, THAP2, RRBP1, CAPN15, TBC1D23, ZC3H6, USP48, ZSCAN16, SURF2, ABCB7, NUBP1, ZNF223, E2F4, CDCA3,
UBAC1, MIR4664, CPOX, ZHX1, IL17RC, PPP4R3A, GRWD1, POLR2D, SYMPK, GCC2, CEP20, ZNHIT3, RFNG, ZNF155, SPATA24, SH3BP5L, ASB1, ANAPC13, ZNF211, FDXR, ERGIC2, ESR2, MTHFD2L, FAM174A, TUBB4B,
SNF8, HOXC6, NCBP1, DLEU2, RUSC1-AS1, C1orf52, SNU13, CEP89, HIP1R, COPS9, ZDBF2, RB1CC1, MDN1, SOWAHB, LEO1, MIR4638, EDEM3, FBRSL1, NTAQ1, TSC1, ISCA1, KLHL28, AQR, XRCC2, ANKRD40,
YJU2B, PARP3, DYNLRB1, TMEM128, CDC42BPG, C1QBP, AHDC1, FRG1BP, LAMP2, OLA1, SERINC5, DNAI7, ANKAR, MIR4707, MED6, ZNF782, DNAAF5, IFT22, RNASE4, TRADD, PTER, NSMCE2, VPS37C, LENG1, MTIF3,
SEC22B, RPS14, HMGN1, CBX8, GORAB, ZNF451, TERC, MIR933, FANCM, TXNDC17, CORO1B, MIR3199-2, C3orf18, SNX17, ZNF573, HYOU1, RBM45, LOC100506083, RNF207, ZNF770, TIMM29, APMAP, FKTN, TFAM, TGOLN2,
CRB3, RFWD3, ATP6V1E1, TMEM138, EIF2B4, CPSF3, ABI2, NOD1, SCAMP1, PAN3, TRIM4, LOC100130987, FARP1, ZNF394, PARS2, TSPYL4, DNAJC7, CFAP68, NOP14, CCDC14, SP4, GPR158, ZNF221, ALKBH1, ZFP36,
OLFM1, PABPN1, COG4, RPS27, EFCAB7, PLEKHG2, ZNF792, AK2, CCP110, METTL13, NUP214, S100PBP, TOR3A, MUL1, POLR2J4, KRABD5, JMJD8, AFG2B, VPS9D1, OXNAD1, EIF2B2, EMC3, SNORD58A, VPS37B, DCAF12,
HSF1, GDI2, ACTR6, SNORA84, ORC5, KIF20B, ATXN2, ANTXR1, CTU1, INO80B-WBP1, GOT1, CEP41, MIR638, CCDC126, CENPP, DLGAP5, TTF1, RTL6, KLHDC3, ATG4C, RNF168, STRADB, NDUFAB1, POC1B, PIGB,
MIR3655, COMMD10, VAMP3, LOC642852, ACSS3, BAG5, EXOSC6, THOC5, CACNG4, SHC1, NGRN, ZNF496, NXT1, EMC4, MED11, WASHC3, SERP1, ATG101, MMGT1, STX5, ANKRD18A, ALKBH4, GRSF1, FSAF1, XPO7,
SDHAF1, RPL4, LAMTOR1, GFOD2, PTCD1, ZBTB43, ZNF285, SNORD43, TOMM6, SLC38A6, FDX2, MED18, VTA1, SPINDOC, SRA1, MIR1181, PPP1R12C, EIF5, LLGL2, NDUFB11, ADPRS, RPS20, AKTIP, GCH1, DNAJC25,
PKIB, TBPL1, ATP5F1B, MON1B, LOC283922, MFSD1, TFAP4, LOC100507462, CIAO2B, SENP2, BLTP2, CCZ1B, ATP5F1A, PLEKHM3, ARF1, ALOX12P2, KITLG, TTC28-AS1, RNU6ATAC, SKA2, MRPS10, DLX4, CSE1L, METTL4, LYSMD1,
MIR663B, NKIRAS2, MRPL39, RIPK4, UBXN1, ARMC7, INCENP, DCAF5, ATP5MF, ZNF416, TMUB1, LINC00273, SKP2, WDR3, CCDC134, RINT1, MCF2L-AS1, PFKM, TAPBPL, RPRD1B, MAPK8IP3, PYCR2, GNAS-AS1, LANCL1, INIP,
EIF4EBP1, FOXN2, MARF1, HSPA8, ZFAT, CMSS1, UBE2J2, CDC37, HINFP, TMEM106A, DDX41, WDR89, SARS2, CRTC2, HUS1, TFG, TTPAL, LINC00469, SETD7, KRT10-AS1, ZNF420, RPE, ZNF799, TMEM248, ZNF880,
FASTKD4, ZNF148, THNSL2, TIPRL, PSMC6, SLC25A45, HROB, ZNF721, DHX34, NEU3, RPS25, TBC1D2, NDUFAF8, ASB7, EXD2, IDH3A, SETD1A, EPS8L1, TMEM14B, KRR1, SPTY2D1, PTK6, SP1, LUC7L3, UTP4,
ACTMAP, SF3A1, MVB12A, WDR55, ACER2, ZNF418, ADNP, SDE2, RAB5B, PCID2, PDF, AP2S1, MTERF4, ZBED6, LIN52, C4orf36, BCL10, BBS1, TMEM223, BCAS3, FKBP15, ZNF772, PUS1, CKS2, RPUSD4,
NCOA2, H2AC12, POLRMT, OGG1, MCU, MFSD12, LOC652276, CRK, HCST, ANKEF1, DLG4, FBXO8, BCDIN3D, CLINT1, IFTAP, DYNC2I2, MRPS11, CCT7, PEAK1, CNOT4, LINC00029, RPLP1, N4BP2L2, PRKDC, LOC100268168,
STAT1, ARHGEF18, LUC7L2, RNF224, RBM8A, ZNF324B, TMEM39A, CHPF, PIGL, DDX10, DAP3, KIF18A, EPN1, VIRMA, CFAP119, ZNF227, ASXL2, KLHL24, ARL2BP, DDX39B, GOLPH3L, RMDN1, DDX5, SNRPA1, FTSJ1,
SHTN1, ZFP3, SMU1, ADPRM, NR1H2, TRIQK, MIR378D2, DDX1, PCSK7, HPS6, TNFRSF12A, RTRAF, GFUS, CCDC24, KPNA4, KNSTRN, TMEM198, STAT2, MAP2K5, NFKBIB, CCT2, MAFF, PELI1, TXNL4B, RPL29,
DHX38, ZC3H13, ARPC4-TTLL3, ASAH1, IDNK, UFD1, PLEKHO2, ORC3, ZNF581, ST13, HEMK1, CLDN7, OSTC, HNRNPF, LIN37, SEPTIN10, POP5, CSTPP1, TGFA, CCNL2, EAF1, POFUT3, RBL1, KTI12, PPCS,
ASB3, ARID4B, PPWD1, TRIB3, FYRD1, CTDP1, EIF2D, VCF2, CCNT2, GID8, ERH, EDRF1, CRIPT, DHPS, HOMEZ, G3BP2, TAF1A, SMIM11, LOC100288181, RNF43, AUP1, SF1, SLC75A1, ZNF266, EHHADH,
SENP1, RARS1, MRTFA, UBE2B, ZNF841, CIAO3, NUDT1, ZNF354C, PRKCSH, NUDT13, KLHL27, LSM14B, SRSF4, CDC16, TMEM69, C9orf72, PRCC, GOLM2, DPM3, ZBTB45, PPP2CB, TOB2, FBXO22, INO80E, TRMT112,
SYCP2, TPR, LIPA, COX6B1, YRDC, SDF2L1, C1orf220, DCAF15, CLDN12, PGS1, TSR3, NCAPH2, TMUB2, ZNF816, RNU11, POLR2H, LOC100133091, PHACTR4, ZGRF1, ASAH2B, TATDN3, VTI1B, SEPTIN2, MBD1, CEP57,
LRCH4, EFCAB11, RTEL1, LOC100506469, SETX, PSME3, SPTLC2, CCDC47, PA2G4, RAC1, MAPKAP1, GOT2, TMF1, ALDH16A1, MORC2, STOM, USE1, ATPSCKMT, CBX3P2, BMS1, FBF1, HCG25, HCFC1, SP2, ZFYVE16,
NCBP3, SNORD24, NAPEPLD, UBOX5, CHORDC1, LOC100507053, GTF2A2, CARMIL1, GATAD1, COMMD5, TYSND1, SNORD36B, HCG18, NT5C, SNORD54, C19orf44, SLMO2-ATP5E, RBM18, PNPT1, DYNLT2, SPTAN1, RNMT, RPL36A, METTL3, SF3A3,
USB1, ACAD11, ZNF700, FOXO3, TYW1, PNN, UCK1, C14orf119, TOP3B, RAB17, SLC35F6, BORA, TGIF2-RAB5IF, TPBG, DCAF11, GTF2H3, ZSCAN22, MAP3K12, IFNGR1, SLC35A4, PPDPF, SUGT1, EXOSC5, ZNF625-ZNF20, TLN1,
RPL7, ZYX, OSBPL10, FAM110C, TOGARAM1, WDR31, ATP5F1C, MANF, HPCAL1, ANKRD17, NTPCR, SLC39A6, RPL39L, BAK1, ANKRD13B, DENND4B, AIMP2, TUT7, PPP3R1, UBR2, IER3, MIR4453, ODAD3, MTFR1, PIGG,
RPS4X, ZNF460, UBAP2L, ASPHD1, MIR658, TNK1, RAB14, HNRNPUL1, HM13, ZNF337, MAP9, NIFK, PUS3, GPKOW, PJA1, TAB1, NME2, DIS3, ZDHHC21, TRAFD1, CNTD1, ATM, MCM3, KLHL12, CHUK,
PFKP, SMG8, TBC1D7, NUDT15, SNORA48, LEPROTL1, IFT70B, IFT74, LEPROT, ILK, TNRC6B, LOC145783, MALSU1, MPHOSPH8, NUF2, CCDC9, FZR1, ZNF605, PLEKHA8, NDUFB1, TP53I3, ALG10, RGP1, CELF1, LLPH,
PRMT1, C1GALT1C1, PDCD4, EXOC7, TRMT13, MINDY1, COMMD6, NPHP3-AS1, MARCHF3, TEP1, MYBBP1A, PSME2, ZNF674, RRP8, TAF6L, CRYZL1, SLC31A1, DDX31, UBIAD1, USP8, C8orf82, ARIH2, MAGOHB, LOC100506804, SURF1,
RAB8A, TRIM46, NDUFS7, WIPF2, KLHDC2, CREB3, ZSCAN21, ACP2, POLR2B, PLSCR1, ARPC2, DNAJA1, RNF144B, KRTCAP3, NACA, ZNF79, GPRC5C, CEP120, NAGK, LOC100507564, PRAF2, ANKS3, STK10, NOC2L, TBC1D13,
MAP4K1, TTC12, TBC1D17, ZNF543, DCAF7, LAPTM4A, BRD8, CSNK1G3, DHFR2, C19orf48P, ZNF34, ZNF524, TMEM59, LOC440700, UPF2, IL6ST, ABCC8, CMTM6, ZNF829, IBA57, TBC1D22A, GTPBP2, NUBP2, PCM1, ANKHD1-EIF4EBP3,
WDFY2, PAIP2, BCL2L2, PRKAB2, M6PR, AKAP10, RBMXL1, TNPO3, MTAP, ZNF641, ZNF629, MST1P2, MED8, GON4L, CNOT9, PLEKHH1, NPM3, NDUFB6, TRAPPC10, PRDX5, ISY1-RAB43, MPV17L2, UBE2V1, KAT6B, SAXO2,
SLC30A5, TCOF1, ZNF517, CDC123, NFX1, SBDS, TMEM39B, KBTBD6, NFE2L1, LOC100379224, SPATC1L, CPT2, DRC3, SURF6, RWDD4, RPL27, PKP2, STK40, WDR18, SFT2D3, XPOT, SNX19, TSNARE1, STOML1, MINDY4,
CHKB, FBXL19, OTUD4, GOLT1B, UQCC6, MIR4716, NQO1, RCCD1, MLYCD, COASY, SCFD2, ACD, RAMAC, ARHGAP19-SLIT1, RUVBL1, LTAP1, CNPPD1, MRPS33, C4orf46, ABITRAM, TTC21B, RNF40, AK9, ETF1, DNAJC5,
HNRNPU, HIRA, ANKIB1, PSMC3, CATSPERG, WBP1L, TUBGCP6, MTRES1, SF3B1, RAB25, NUP107, NUDT22, RPL31, PAK1IP1, CAP1, STMP1, ATF2, COPS8, WDR12, RBM42, ZDHHC8, SLF1, RPS6KA3, GLA, SMIM7,
INTS3, ATP5PD, DCTN3, H2AC17, LPCAT3, DBF4, NUP42, MIR141, SRSF3, ARCN1, SDR42E1, MTMR4, DDX55, PCF11, MIR4426, XKR9, DAGLB, AP1M2, VPS18, RBKS, POP1, ENTR1, EIF4A2, HJURP, TSLIG2,
CLNS1A, GID4, DYNC1I2, SNORA3A, SUPT20H, CDC42SE1, VMA21, CFL1P1, HEXA-AS1, GUK1, IPO13, KCTD15, KNOP1, SMNDC1, SND1, ATG16L1, SSR3, GOLGA5, LOC286059, CWC22, C12orf57, CISH, CHD8, PARP4, SMIM15,
STK4, KRABD4, LOC100133315, LMF2, ZNF263, SLC12A2, MRPL17, USP11, SUCLG2, SLC71A3P, VPS36, SLC50A1, BOP1, TSR1, DMWD, H2AC21, XTBD1, YWHAE, NICN1, RBM6, LYRM2, EML6, GABPB2, APBA3, THRAP3,
KBTBD7, DEDD, IFT80, SLC30A9, RRM1, ZNF91, WRNIP1, INPPL1, CNOT3, ACVR2A

Gene list: GABPA_MCF-7_hg19_2
